GO term: RS domain binding
Species: Sus scrofa
Database: Gene Ontology annotations
Description: Binding to an RS domain of a protein; RS domains are usually highly phosphorylated and characterized by the presence of arginine (R)/serine (S) dipeptides. The RS domain promotes protein-protein interactions and directs subcellular localization and, in certain situations, nucleocytoplasmic shuttling of individual SR proteins. They also play a role in splicing.
Identifier: GO:0050733
Parent terms: is a protein domain specific binding
Aspect: molecular function
Evidence codes: IEA electronic annotation

Genes annotated directly (3):
- SRSF5 (serine and arginine rich splicing factor 5): enables, IEA
- RBM39 (RNA binding motif protein 39): enables, IEA
- SON (SON DNA and RNA binding protein): enables, IEA
